Scara5
Mus musculus, miEAA, miRTarBase mature

microRNAs (4):
mmu-miR-17-5p, mmu-miR-301b-3p, mmu-miR-30e-5p, mmu-miR-7b-5p
